Phenotype: abnormal kinetochore disassembly during meiotic prophase I
Species: Schizosaccharomyces pombe
Database: PomBase single-locus phenotype annotations
Description: A cellular process phenotype in which kinetochore disassembly is abnormal during prophase of meiosis I. Normally, outer kinetochore components delocalize from the centromere during bouquet formation in meiotic prophase I.
Identifier: FYPO:0006770
Synonyms: abnormal kinetochore disassembly during prophase I; abnormal kinetochore disassembly during prophase of meiosis I; defective kinetochore disassembly during meiotic prophase I
Parent terms: is a abnormal meiosis I

Genes whose perturbation gives this phenotype (4):
- bqt1 (bouquet formation protein Bqt1): bqt1delta (deletion, microscopy) PMID:27611693
- mto1 (gamma tubulin complex linker Mto1): mto1delta (deletion, microscopy) PMID:27611693
- rap1 (telomere-binding protein Rap1): rap1delta (deletion, microscopy) PMID:27611693
- taz1 (telomere length regulator): taz1-deltamyb-sad1 (fusion_or_chimera, Not assayed or wild type, microscopy) PMID:27611693; taz1-deltamyb (partial_amino_acid_deletion, Not assayed or wild type, microscopy) PMID:27611693; taz1delta (deletion, microscopy) PMID:27611693
